Gene set: PMC5587710-41467 2017 493 MOESM5 ESM.xlsx-CCP MAF TS6-Unnamed 3 MAF
Species: Homo sapiens
Database: Enrichr library Rummagene transcription factors
Study: PMC5587710
Set type: gene sets mined from supplementary tables of open-access papers
Resource: https://rummagene.com/

Genes (284):
CCNE1, LPP, NSD2, PTPRD, PRDM1, RARA, SSX2, CSMD3, TRRAP, NIN, AKAP9, IRF4, BLNK, SMARCA4, SMAD4, ABL2, ABL1, ITGB3, NSD1, BCL6, G6PD, USP9X, GATA2, KDR, EXT2,
PSIP1, PIK3CG, NF1, TCF7L1, PRKDC, BIRC3, ATRX, CIC, AKT2, CSF1R, NTRK3, CDKN2A, PAX7, MYH9, NOTCH4, AXL, CARD11, DCC, MLLT10, UBR5, ALK, IDH2, RAF1, EPHA7, DAXX,
ADAMTS20, ERCC2, THBS1, AFF1, FANCA, GNA11, PDGFB, TSC1, EGFR, TBX22, ERCC5, MSH6, PTPRT, KAT6B, FOXP1, PGAP3, IRS2, WAS, KNL1, NTRK1, MEN1, SYK, FLT1, TOP1, TCF7L2,
PIK3R2, EPHB4, CDH20, TAF1, DPYD, SSX1, EP300, CDK6, MAML2, CRKL, NFE2L2, LTF, BCL3, ARID2, MAPK8, KMT2C, PPARG, PIK3C2B, ADGRL3, MRE11, MITF, TGFBR2, AFF3, SOCS1, FOXO3,
HCAR1, HSP90AB1, FBXW7, SF3B1, STK11, ERBB3, PTCH1, FN1, NF2, RPS6KA2, KAT6A, SDHA, BRAF, ATM, RUNX1T1, TRIM24, FGFR3, SSX2B, MDM4, MAPK1, MPL, PDGFRA, SSX3, PARP1, NPM1,
HSP90AA4P, CBL, XPC, CRTC1, TSHR, NUMA1, ADGRB3, POU5F1, FLT4, LRP1B, DST, BMPR1A, TRIP11, HRAS, DDR2, ARID1A, SSX8P, MAP3K7, HSP90AB3P, ASXL1, PKHD1, FLT3, CD79A, EPHA3, CREBBP,
GNAS, PAX8, PTGS2, XPO1, ESR1, KMT2A, PIK3CD, PHOX2B, BCL10, PLCG1, PAX3, NLRP1, XPA, RRM1, PAK3, BTK, NUP98, ERCC4, FZR1, NOTCH1, TNK2, SOX2, NOTCH2, JAK1, MET,
PER1, TP53, APC, VHL, GDNF, PMS2, FOXP4, KDM5C, MTR, SETD2, SMO, PBRM1, EP400, NFKB2, IGF2, CDH2, RAD50, FLCN, NFKB1, BCL11B, RB1, IL6ST, JAK2, ZNF521, PDE4DIP,
HNF1A, EXT1, AURKB, BCR, NCOA1, TAL1, ETV4, BRD3, MAP2K2, ERBB4, SSX6P, FAS, EPHB1, ITGA9, CDKN2C, PLEKHG5, AR, MARK1, MBD1, MLH1, ITGB2, TLR4, TCF3, TAF1L, HSP90AA1,
SSX9P, FLI1, IKBKB, NUP214, PIK3CA, CDK12, CDH11, BCL11A, TRIM33, BCL2, COL1A1, DICER1, MCL1, CHEK2, BRIP1, HOOK3, BCL9, MAGI1, STK36, CILK1, TET1, POU5F1B, KEAP1, TPR, DNMT3A,
MYH11, ATR, SSX5, MN1, BAP1, ERBB2, ETV1, ARNT, IGF1R, MSH2, NCOA2, FANCC, PDGFRB, TIMP3, HLF, ADGRA2, SSX4, SSX4B, LAMP1, WRN, FANCD2, FGFR1, TSC2, SSX7, NKX2-1,
ERCC1, SYNE1, RNF213, MTOR, ROS1, HIF1A, PTEN, TET2, KDM6A
